# negative regulation of receptor guanylyl cyclase signaling pathway

Organism: Gallus gallus
Source: Gene Ontology annotations
Aspect: biological process
Evidence codes: IBA biological aspect of ancestor; IEA electronic annotation

Any process that decreases the rate, frequency or extent of receptor guanylyl cyclase signaling pathway.

Genes annotated directly (3):
- PDE10A (phosphodiesterase 10A): involved in, IBA
- PDE11A (phosphodiesterase 11A): involved in, IBA
- THBS1 (thrombospondin 1): involved in, IEA

Identifier: GO:0010754
Synonyms: negative regulation of cGMP-mediated signalling
Parent terms: is a negative regulation of signal transduction
Regulates: negatively regulates receptor guanylyl cyclase signaling pathway
